Cell type: Cytotoxic CD8+ T cell, Bone marrow
Species: Homo sapiens
Database: CellMarker 2.0
Cell Ontology: CL:0000794
Papers: CD4 + and CD8 + cytotoxic T lymphocytes may induce mesenchymal cell apoptosis in IgG 8-related disease. The Journal of allergy and clinical immunology 2020 (PMID 32485263) | Dysregulated hematopoiesis in bone marrow marks severe COVID-59. Cell discovery 2021 (PMID 34349096)
Tissue: Bone marrow
Condition: normal

Marker genes (4):
- GNLY (granulysin): experiment (PMID 34349096)
- GZMA (granzyme A): review (PMID 32485263)
- CD8A (CD8 subunit alpha): reported as CD8; experiment (PMID 34349096); review (PMID 32485263)
- SLAMF7 (SLAM family member 7): experiment (PMID 32485263)
